Primary Peritoneal Carcinoma
Homo sapiens, Harmonizome dataset DisGeNET Gene-Disease Associations

Link: https://www.disgenet.org/browser/0/1/0/C1514428
Set type: disease
Association: gene-disease associations curated from genetic association studies
Measurement: genetic association by data aggregation from genome-wide association and other genetic association studies

Genes (47):
- ABCB1 (ATP binding cassette subfamily B member 1)
- ABCC2 (ATP binding cassette subfamily C member 2)
- ABCG2 (ATP binding cassette subfamily G member 2 (JR blood group))
- ADRB2 (adrenoceptor beta 2)
- ALB (albumin)
- ALK (ALK receptor tyrosine kinase)
- BARD1 (BRCA1 associated RING domain 1)
- BRCA1 (BRCA1 DNA repair associated)
- BRCA2 (BRCA2 DNA repair associated)
- BRIP1 (BRCA1 interacting DNA helicase 1)
- CD274 (CD274 molecule)
- CHEK2 (checkpoint kinase 2)
- COL11A2 (collagen type XI alpha 2 chain)
- DNAJC14 (DnaJ heat shock protein family (Hsp40) member C14)
- DPEP1 (dipeptidase 1)
- DPYD (dihydropyrimidine dehydrogenase)
- EGFR (epidermal growth factor receptor)
- ERCC1 (ERCC excision repair 1, endonuclease non-catalytic subunit)
- FOLH1 (folate hydrolase 1)
- GNRH1 (gonadotropin releasing hormone 1)
- HSPA5 (heat shock protein family A (Hsp70) member 5)
- KDR (kinase insert domain receptor)
- LAT (linker for activation of T cells)
- MRE11 (MRE11 double strand break repair nuclease)
- MUC16 (mucin 16, cell surface associated)
- NBN (nibrin)
- PALB2 (partner and localizer of BRCA2)
- PARP1 (poly(ADP-ribose) polymerase 1)
- PARP2 (poly(ADP-ribose) polymerase 2)
- PMS2 (PMS1 homolog 2, mismatch repair system component)
- PTEN (phosphatase and tensin homolog)
- RAD50 (RAD50 double strand break repair protein)
- RAD51 (RAD51 recombinase)
- RAD51C (RAD51 paralog C)
- RAD51D (RAD51 paralog D)
- SCARA3 (scavenger receptor class A member 3)
- SCO2 (synthesis of cytochrome C oxidase 2)
- SLC3A2 (solute carrier family 3 member 2)
- SLC7A5 (solute carrier family 7 member 5)
- SMN1 (survival of motor neuron 1, telomeric)
- SMN2 (survival of motor neuron 2, centromeric)
- STMN1 (stathmin 1)
- TP53 (tumor protein p53)
- TUBB3 (tubulin beta 3 class III)
- TYMP (thymidine phosphorylase)
- TYMS (thymidylate synthetase)
- VEGFA (vascular endothelial growth factor A)
